# INTAC complex

Organism: Rattus norvegicus
Source: Gene Ontology annotations
Aspect: cellular component
Evidence codes: IBA biological aspect of ancestor; IEA electronic annotation; ISO sequence orthology; ISS sequence or structural similarity

A protein complex containing Integrator and protein phosphatase 2A core enzyme (PP2A-AC) that stably associates with the C-terminus of RNA polymerase II and promotes premature RNA polymerase II transcription termination.

Genes annotated directly (5):
- Ints12 (integrator complex subunit 12): part of, ISS; IEA; ISO
- Ppp2ca (protein phosphatase 2 catalytic subunit alpha): part of, ISS; ISO
- Ints11 (integrator complex subunit 11): part of, ISS; ISO
- Ints14 (integrator complex subunit 14): part of, ISS; IEA; ISO
- Ints7 (integrator complex subunit 7): part of, IBA; ISO

Genes annotated directly: part of, IEA; ISO (7):
Ints1, Ints6, Ints3, Ints9, Ints5, Ints13, Ints15

Genes annotated directly: part of, ISO (5):
Ints10, Ppp2r1a, Ints8, Ints4, Ints2

Identifier: GO:0160232
Synonyms: integrator-PP2A complex
Parent terms: is a nuclear protein-containing complex
